# response to magnesium ion

Organism: Homo sapiens
Source: Harmonizome dataset GO Biological Process Annotations 2023
Set type: biological process
Association: gene-biological process associations from curated gene annotations
Measurement: association by literature curation

Any process that results in a change in state or activity of a cell or an organism (in terms of movement, secretion, enzyme production, gene expression, etc.) as a result of a magnesium ion stimulus. (Gene Ontology, GO_0032026)

Genes (9):
- SLC41A1 (solute carrier family 41 member 1)
- D2HGDH (D-2-hydroxyglutarate dehydrogenase)
- THBS1 (thrombospondin 1)
- SNCA (synuclein alpha)
- RYR3 (ryanodine receptor 3)
- FBP1 (fructose-bisphosphatase 1)
- ANK3 (ankyrin 3)
- KCNA1 (potassium voltage-gated channel subfamily A member 1)
- SLFN14 (schlafen family member 14)

Link: http://amigo.geneontology.org/amigo/term/GO_0032026
